# HNF1A (human)

Organism: Homo sapiens
Source: Enrichr library TRANSFAC and JASPAR PWMs
Set type: genes with a predicted binding motif of a transcription factor near the promoter
Resource: http://jaspar.genereg.net/html/DOWNLOAD/

Genes (1854):
SEPTIN4, A1CF, A2M, A4GALT, AANAT, ABCA9, ABCB11, ABCC5, ABHD12, ABHD12B, ABHD17B, ABITRAM, ABL2, ABLIM1, ABRACL, ABRAXAS1, ACADM, ACCS, ACOT9, ACOX1, ACOX2, ACSF2, ACSM2A, ACSM2B, ACTA1,
ACTL9, ACTN4, ACTR3, ACTRT1, ADAMTS10, ADAMTS13, ADAMTS2, ADAMTSL1, ADGRA3, ADGRB3, ADGRG4, ADGRL2, ADGRV1, ADH1A, ADH1B, ADH1C, ADH4, ADH5, ADHFE1, ADORA3, ADPRH, AFG3L2, AFP, AGAP1, AGBL4,
AGER, AGK, AGT, AHR, AHSG, AK4, AKAP19, AKT3, ALB, ALDH1B1, ALDH3B1, ALKBH1, ALMS1, ALOX12, AMER1, AMFR, AMMECR1, AMTN, ANAPC1, ANGPTL3, ANGPTL7, ANKMY2, ANKRD13C-DT, ANKRD28, ANKRD30B,
ANKRD37, ANKRD55, ANKS1B, ANO4, ANXA13, ANXA6, AP4M1, APC, API5, APLN, APLP1, APOA2, APOM, APP, APPL2, AQP4, ARFGAP2, ARFIP1, ARHGAP23, ARHGAP24, ARHGAP39, ARHGAP40, ARHGAP6, ARHGDIG, ARHGEF10,
ARHGEF2, ARHGEF26, ARID5A, ARL2BP, ARL8B, ARLN, ARMC10, ARMCX5, ARMCX5-GPRASP2, ARPIN, ARPIN-AP3S2, ARPP21, ARRDC1, ARSF, ARSI, ART1, ART4, ASB11, ASB16-AS1, ASB3, ASPDH, ASPN, ASTN1, ASXL3, ATF1,
ATG13, ATIC, ATOH7, ATP1A4, ATP2A2, ATP2A3, ATP2B4, ATP5MC2, ATP5ME, ATP5MJ, ATP5PB, ATP5PD, ATP5PF, ATP6V1E2, ATP6V1G3, ATP8A1, ATRN, ATRNL1, ATXN7, AVL9, AWAT2, B3GALNT1, B3GALT5, B3GNT3, BAAT,
BAG2, BARD1, BBS5, BCAT1, BCHE, BCL2L14, BCO2, BDH2, BDNF, BEND5, BICRA, BIRC2, BLOC1S5, BMF, BMX, BNIP2, BPGM, BPIFA2, BRAT1, BRD10, BRD4, BRF2, BRIX1, BTBD10, BTBD8,
BTN2A2, BTNL8, BUB1B, C10orf90, C11orf71, C11orf87, C12orf60, C12orf75, C15orf32, C16orf54, C17orf58, C18ORF21, C19orf25, C1orf105, C1orf198, C1orf53, C1QL3, C1QTNF1, C1QTNF3, C1QTNF7, C2CD4D, C5, C5orf15, C5orf24, C5orf63,
C6orf136, C6orf47, C8A, C9orf57, C9orf85, CAB39L, CACHD1, CACNA1A, CACNA2D1, CADPS2, CALHM3, CALHM4, CAMK1D, CAMK2N1, CAMK4, CAPNS2, CAPSL, CARD8, CARNMT1, CASK, CASS4, CATSPER3, CBX5, CCAR1, CCDC112,
CCDC117, CCDC140, CCDC142, CCDC144A, CCDC15, CCDC171, CCDC174, CCDC18, CCDC24, CCDC28A, CCDC28B, CCDC3, CCDC47, CCDC50, CCDC60, CCDC69, CCDC7, CCDC73, CCDC82, CCL15, CCL18, CCM2, CCNB2, CCNB3, CCND3,
CCNG2, CCR6, CCR9, CCT2, CCT6B, CCT7, CD14, CD163L1, CD19, CD1B, CD1C, CD2, CD200, CD200R1, CD200R1L, CD207, CD2AP, CD300LD-AS1, CD33, CD46, CD59, CDC42, CDC45, CDCA7, CDH17,
CDH22, CDH26, CDIP1, CDK1, CDK12, CDK17, CDKAL1, CDKL5, CDKN1A, CDR2, CDY1, CDY1B, CDY2A, CDY2B, CDYL, CELA3B, CELF1, CENPM, CEP120, CEP135, CEP68, CEP70, CEP78, CER1, CES3,
CETN2, CFAP107, CFAP161, CFAP300, CFAP418, CFAP45, CFAP52, CFAP69, CFHR3, CFHR5, CFTR, CGA, CHD2, CHGB, CHI3L2, CHL1, CHMP1A, CHORDC1, CHRDL1, CHRFAM7A, CHRM3, CHRM5, CHRNA1, CHST9, CIB4,
CIDEC, CKAP4, CKB, CLDN12, CLDN22, CLDN5, CLDN8, CLEC12B, CLEC16A, CLEC4C, CLEC4D, CLEC7A, CLLU1-AS1, CLMB, CLMN, CLNS1A, CLU, CLUL1, CLVS1, CLXN, CMA1, CMPK1, CMTM3, CMTM8, CNDP2,
CNEP1R1, CNOT4, CNPY2, CNTN5, CNTN6, CNTNAP5, COA1, COASY, COG6, COL11A1, COL17A1, COL4A2, COL4A3, COL6A3, COLEC10, COLGALT2, COQ5, CORO2B, COX14, CPA5, CPD, CPEB3, CPNE9, CPOX, CPT2,
CPVL, CR1, CRACD, CRADD, CRB1, CREM, CRHBP, CRIPTO, CRISP1, CRP, CRTC1, CRYGB, CRYL1, CSAG2, CSAG3, CSDE1, CSF2RB, CSF3R, CSGALNACT2, CSNK1A1L, CSNK1G1, CSNK1G3, CTF1, CTIF, CTNNA2,
CTNNA3, CTNND1, CTPS2, CTSS, CTXN2, CTXN3, CUX1, CWH43, CX3CR1, CXCL11, CXCL2, CXorf38, CYB561A3, CYB5D2, CYBC1, CYP17A1, CYP27A1, CYP3A5, CYP4A11, CYP4A22, CYP4F11, CYP4F3, CYP7A1, CYREN, CYSLTR2,
CYTIP, DAPL1, DAZ4, DBR1, DCAF8, DCK, DCXR, DDI1, DDOST, DDR1, DDX23, DEFB119, DENND1C, DEXI, DGAT2, DGKI, DGUOK, DHRS12, DHX38, DIABLO, DICER1, DIDO1, DIO1, DIS3, DKK2,
DLC1, DLG3, DLG4, DLGAP1, DMRTA1, DNAH12, DNAH6, DNAH8, DNAH9, DNAJA3, DNAJB7, DNAJC18, DNAJC27, DNAJC7, DNASE2, DNHD1, DNM1, DNMBP, DOCK10, DPP10, DPY19L1, DPYSL2, DRC1, DTHD1, DTNA,
DTWD2, DUOXA2, DUSP13B, DUSP21, DUSP23, DUSP26, DYNC1H1, DYNC2I1, DYNLT3, EBLN2, ECE1, ECHDC3, ECHS1, EDA, EDN3, EDNRA, EDNRB, EDRF1, EFCAB12, EFNA1, EFNB1, EID3, EIF2AK3, EIF4A3, EIF4G2,
EIF5B, ELAVL2, ELOC, EME1, EMX2, ENAH, ENAM, ENC1, ENO3, ENOPH1, ENOSF1, ENTREP1, EPHA5, EPN3, ERCC6L2, ERICH6, ESD, ESRRB, ETNK1, ETNPPL, ETS1, ETV1, EVA1C, EVI5, EXOC1,
EXTL3, EYA1, EYS, F2, F3, FA2H, FABP6, FABP7, FAM110A, FAM120B, FAM124A, FAM131B, FAM13A, FAM149A, FAM161A, FAM177B, FAM180A, FAM209B, FAM3B, FAM9A, FANCL, FAR2, FARSB, FBP1, FBXO27,
FBXO3, FBXO9, FCHO1, FCHSD1, FCN1, FDPS, FEM1B, FERD3L, FEV, FGA, FGD3, FGF13, FGF4, FGF5, FGF7, FGFR1, FGL1, FHDC1, FHIT, FHL1, FIGNL2, FLAD1, FLRT3, FMNL3, FNIP2,
FOXA3, FPGT, FPGT-TNNI3K, FRG2, FRG2C, FRZB, FUNDC1, FUOM, FURIN, FUZ, FZD6, G6PC2, GABPB1, GABRG2, GABRR1, GAD2, GALK2, GALNT7, GALNT8, GANC, GAP43, GAPDH, GAS2L3, GAS7, GASK1A,
GCAT, GCDH, GCLM, GCNT1, GCNT2, GCSAM, GCSAML, GDE1, GDPD1, GET3, GFM1, GFRA1, GGT1, GHITM, GIP, GIT2, GKAP1, GLB1, GLIPR1, GLRA3, GLRX, GM2A, GMCL1, GML, GNA12,
GNA13, GNB2, GNG4, GNPDA1, GNPTAB, GNRHR, GOLGA8A, GOLGA8B, GOLGB1, GORAB, GOSR1, GOSR2, GPC6, GPR107, GPR139, GPR155, GPR156, GPR157, GPR176, GPR18, GPR22, GPR52, GPR61, GPR88, GPRASP3,
GPRC5A, GPX2, GPX3, GPX5, GRAMD2B, GRAP2, GRB14, GREB1, GRHL3, GRIK2, GRIK5, GRIN2A, GRK5, GRN, GRP, GRSF1, GRXCR1, GSAP, GSN, GSPT2, GSR, GSTA1, GSTA2, GSTA5, GSX1,
GYPC, GZMH, H2AC6, H2BC21, H2BW2, H4C16, HABP4, HACD3, HAS3, HAUS2, HDHD2, HEATR3, HEPACAM2, HIBCH, HIPK3, HK3, HMGA1, HMGCL, HMGN5, HMMR, HNF4A, HNRNPA1, HNRNPC, HNRNPUL1, HOXA10,
HOXB7, HOXC11, HPS1, HRH4, HS6ST3, HSD11B1, HSD17B4, HSD3B2, HSP90B1, HSPA12B, HSPA2, HTR1D, HTR2B, HYLS1, IAPP, IBTK, ICA1L, ICE2, ID3, IDH3B, IDO1, IFI16, IFI27L1, IFI6, IFIT2,
IFNA17, IFNA4, IFNA7, IFNE, IFT56, IFT70B, IFTAP, IGF2, IL18, IL1B, IL22RA2, IL6, IMMP2L, IMMT, IMPA2, INCENP, INO80E, INVS, IQCJ, ISCA2, ISG20, ITGA2, ITGA2B, ITGA3, ITGAL,
ITM2C, ITPR2, ITPR3, ITPRID2, IWS1, JAK2, JARID2, JCHAIN, JPT1, JRKL, KAAG1, KBTBD4, KCNA2, KCNA6, KCNAB1, KCNC3, KCNE4, KCNIP4, KCNJ10, KCNJ13, KCNJ16, KCNJ18, KCNK10, KCNK17, KCNK3,
KCNK7, KCNMA1, KCNN2, KCNRG, KCTD10, KCTD12, KCTD3, KCTD5, KCTD8, KHDRBS1, KHDRBS3, KIF1A, KIF25, KIF2B, KIFBP, KIN, KITLG, KLF1, KLHL11, KLHL26, KLHL31, KLHL32, KLHL38, KLHL4, KLHL8,
KLK12, KLRC1, KPNA1, KPNA2, KPNA6, KRABD4, KRAS, KRT13, KRT26, KRT71, KRTAP1-1, KRTAP10-11, KRTAP10-9, KRTAP19-6, KRTAP19-8, KRTAP21-3, KRTAP22-2, KRTAP25-1, KRTAP3-2, KRTAP5-11, KRTAP5-2, KRTAP5-7, KRTAP6-3, KTN1, L1TD1,
LALBA, LAMP5, LAMTOR3, LAMTOR4, LANCL3, LCE1D, LCE3D, LCLAT1, LCORL, LCT, LDB2, LDHAL6A, LEF1, LELP1, LEMD1, LGALS16, LGALS8, LHPP, LIAS, LIN37, LIPF, LIPT1, LITAF, LMF1, LMO1,
LMO3, LMOD3, LOC100130932, LOC100132288, LOC100132396, LOC100288255, LOC100293516, LOC100329135, LOC285733, LOC286238, LOC388630, LOC389333, LOC390940, LOC391322, LOC653486, LOC730755, LPA, LRATD1, LRFN2, LRFN4, LRIT2, LRP2, LRRC17, LRRC28, LRRC75A,
LRRTM2, LRRTM4, LRTM3, LTBP1, LUZP6, LY6K, LY75, LY75-CD302, LYRM1, MAD2L2, MAF1, MAFIP, MAGEA8, MAGEB1, MAGEB4, MAGED1, MAGEH1, MAGOHB, MAGT1, MAK, MAML3, MAN2C1, MAP1B, MAP3K1, MAP3K13,
MAP3K4, MAP3K5, MAP7, MAP9, MAPK1, MAPK10, MAPK6, MBD3L4, MBD3L5, MBL2, MBNL1, MCAT, MCCC2, MCHR2, MCMDC2, MDGA2, MED10, MED24, MEF2C, MEGF11, MELK, METAP2, MFAP3L, MIA2, MICAL2,
MICAL3, MID1, MINDY1, MIP, MIPOL1, MIR1915HG, MIS12, MKRN3, MKS1, MMAB, MMP20, MMP3, MNT, MOAP1, MOBP, MORC1, MOSPD3, MRGPRX2, MRI1, MRPL17, MRPL19, MRPL3, MRPL47, MRPS11, MRPS12,
MS4A14, MS4A7, MS4A8, MSMB, MSTN, MT1F, MTBP, MTCL3, MTHFD1L, MTIF3, MTMR11, MTMR2, MTMR9, MTO1, MTPN, MTR, MTRFR, MTRNR2L7, MTUS2, MTX1, MUC13, MUC7, MUSK, MYADM, MYB,
MYBPC1, MYCBP, MYH9, MYL1, MYL2, MYLIP, MYO1E, MYO5C, MYO7A, MYOF, MYSM1, N4BP2L2, NAA10, NAA16, NAALADL2, NAE1, NAGK, NALCN, NANOG, NAPG, NAPSA, NAT1, NAT8, NAT8B, NAV2,
NBAS, NBR1, NCKIPSD, NCOA1, NCOA5, NCOA7, NCSTN, NDOR1, NDRG2, NDRG3, NDRG4, NDUFA3, NDUFC2, NEB, NEBL, NEDD1, NEDD9, NEK11, NEMP2, NETO1, NFIB, NGRN, NHEJ1, NHLH2, NHP2,
NHS, NHSL1, NIBAN1, NICN1, NIF3L1, NIPA2, NKIRAS1, NKX2-1, NKX2-4, NLRP3, NMBR, NME5, NNT, NOL8, NOM1, NOP53, NOS1AP, NOSTRIN, NOX1, NOX3, NPC1L1, NPEPL1, NPHP3, NPLOC4, NPNT,
NPY1R, NPY5R, NR1H4, NR1I2, NR1I3, NR2E3, NR5A1, NRAP, NREP, NRG4, NRP2, NRXN3, NSA2, NSFL1C, NSL1, NSUN3, NT5C1B, NT5E, NTHL1, NTM, NTN4, NUBPL, NUDT10, NUDT13, NUDT15,
NUDT2, NUPR1, ODAM, OGFOD1, OGG1, OPA1, OPN3, OPRPN, OR2L13, OR52D1, OR56A1, ORAI3, ORC3, ORMDL1, OSBP2, OSBPL1A, OSCAR, OSR1, OTOA, OTUB1, OTX1, OTX2, OXER1, OXR1, OXTR,
P2RY12, P2RY14, P2RY4, P3H1, P3H2, PABIR3, PABPC3, PACC1, PACS2, PAK4, PANK1, PANK4, PARP4, PARS2, PATE2, PAX4, PBX4, PCCA, PCDH11X, PCDH7, PCDHA12, PCDHA2, PCDHAC2, PCDHB7, PCDHGA11,
PCDHGA2, PCMTD2, PCYT1B, PDC, PDCD10, PDE11A, PDE1A, PDE2A, PDGFRL, PDHX, PDK2, PDSS1, PDZK1, PDZRN4, PEAK1, PEG10, PEX2, PFDN6, PFN1, PGAP4, PGC, PGD, PGK1, PHACTR3, PHC1,
PHF11, PHF14, PHKB, PHLDA1, PHLDB2, PHOX2B, PIF1, PIGG, PIGK, PIGV, PIGY, PIK3CD, PIK3R1, PIP, PIP4K2C, PIP4P2, PIP5K1A, PKD2L1, PKN1, PKP2, PLAC1, PLAC8, PLAG1, PLAGL1, PLAGL2,
PLBD1, PLCB4, PLCE1, PLCG2, PLD3, PLEKHA7, PLEKHM3, PLEKHS1, PLET1, PLIN1, PLPP1, PLPP3, PLPP6, PLSCR3, PLSCR4, PML, PMP2, PNCK, PNISR, PNPLA2, POC5, PODXL2, POGZ, POLD2, POLE4,
POLH, POLR2C, POLR2I, POLR3B, POTEB, POTEC, POTEG, POTEM, POU2F1, PPA2, PPARGC1A, PPEF1, PPEF2, PPFIA2, PPIAL4D, PPIAL4F, PPP1R12A, PPP1R12B, PPP1R17, PPP1R1C, PPP1R36, PPP1R3D, PPP2R2B, PPP2R2C, PPP2R3A,
PPP3CB, PPP4R3A, PPP6C, PPT1, PRAMEF11, PRAMEF12, PRAMEF15, PRAMEF20, PRAMEF9, PRB1, PRB4, PRC1, PRDM15, PRDM8, PREPL, PRH2, PRICKLE1, PRICKLE2, PRKAB1, PRKCQ, PRKG1, PRL, PRMT7, PRPS1, PRPSAP2,
PRR13, PRR27, PRRG1, PRRX2, PRSS54, PRSS57, PRUNE1, PRY, PRY2, PSG4, PSMB11, PSMD12, PSMD13, PSMD5, PSMF1, PTBP3, PTCHD3, PTCRA, PTGIS, PTOV1, PTP4A3, PTPDC1, PTPN2, PTPN20, PTPN21,
PTPRB, PTPRD, PTPRS, PTPRT, PUM2, PWWP3B, PXDC1, PXYLP1, PYCARD, PYHIN1, R3HCC1, RAB33B, RAB3IP, RAB40AL, RAB6B, RABEPK, RAD17, RAD50, RAD54B, RAG2, RALGAPA1, RALGAPB, RALYL, RANGAP1, RAP1GAP,
RAP1GAP2, RAP2B, RAP2C, RAPGEF4, RARRES2, RASGRP2, RASGRP3, RBM28, RBM47, RBMS3, RBMXL2, RBX1, RCC1, RDH10, RDM1, RDX, RECK, RECQL, REG1A, RERE, RERG, RERGL, RETN, RFC2, RFXAP,
RGPD2, RGPD3, RGPD4, RGS10, RGS12, RGS6, RHCE, RHD, RHEX, RHOBTB3, RHOU, RHOV, RIC3, RIMS2, RIOX2, RIPPLY1, RLIM, RNASE9, RNF113B, RNF122, RNF169, RNF180, RNF181, RNF220, RNF38,
RNF41, RORC, RPA2, RPGR, RPGRIP1L, RPH3AL, RPL31, RPL32, RPL5, RPS11, RPS19BP1, RPS25, RPS6KB2, RRAGA, RRAGD, RTBDN, RTCA, RTL4, RTL8B, RTL8C, RUSC2, RWDD1, S1PR2, SACK1H, SAMHD1,
SAMTOR, SAP30, SASH1, SATB2, SAV1, SAXO6, SCAPER, SCEL, SCGB1C1, SCGB1D2, SCIN, SCMH1, SCRG1, SCRN1, SCYL1, SDC1, SDE2, SDHC, SDR42E1, SEC11C, SEC22B, SEC31A, SEL1L2, SELENOS, SEMA3C,
SEMA3E, SEMA4A, SEMA4B, SEMA4F, SEMA6B, SENP5, SERINC1, SERINC2, SERP1, SERPINA9, SERPINB3, SESN2, SETMAR, SFTA3, SFTPC, SFTPD, SFXN1, SGCB, SGCD, SGSM2, SGTB, SH3BGR, SH3BGRL3, SH3KBP1, SHISA2,
SHISAL2A, SHMT2, SHOC2, SI, SIAH2, SIDT1, SIGLEC7, SIGLEC9, SIGLECL1, SIT1, SKA2, SLAMF7, SLAMF9, SLC12A1, SLC12A8, SLC13A2, SLC13A4, SLC15A2, SLC16A7, SLC18A1, SLC22A10, SLC22A14, SLC22A5, SLC24A1, SLC24A4,
SLC25A18, SLC25A21, SLC27A2, SLC28A3, SLC2A4RG, SLC2A9, SLC30A4, SLC30A9, SLC33A1, SLC35D1, SLC35D3, SLC35F1, SLC37A4, SLC38A1, SLC38A11, SLC38A4, SLC39A7, SLC45A3, SLC49A3, SLC67A1, SLC67A1-AS, SLC67A2, SLC68A1, SLC6A11, SLC6A13,
SLC6A7, SLC75A1, SLC7A1, SLC7A11, SLC7A7, SLC8A3, SLC9A2, SLC9A6, SLCO1B3, SLCO1C1, SLFN11, SLITRK2, SMARCA2, SMARCA4, SMARCAD1, SMARCD1, SMARCD3, SMC6, SMIM14, SMIM19, SMIM7, SMOC1, SMPDL3A, SMR3A, SNRNP27,
SNRPN, SNTB1, SNX17, SOAT2, SORBS1, SORBS2, SOX5, SP110, SP7, SPACA1, SPATA19, SPATA21, SPATA31A5, SPATA31A6, SPATA31D4, SPATA46, SPATS2L, SPDEF, SPEN, SPHK2, SPI1, SPMIP6, SPOPL, SPPL2A, SPPL2C,
SPR, SPRR2A, SPRY3, SREK1IP1, SRP9, SRSF10, SS18L2, SSX2IP, SSX4, SSX4B, ST18, ST3GAL3, ST6GALNAC3, ST8SIA4, STAP1, STARD3, STARD8, STAT1, STAT4, STAT6, STON1, STON1-GTF2A1L, STRADA, STRC, STX1B,
SUDS3, SULT1E1, SUMO1, SUMO2, SUPT4H1, SVIL, SYDE2, SYMPK, SYNE1, SYNPR, SYP, SYPL2, SYT4, TAF13, TAF1B, TAF7, TAFA2, TAS2R1, TAX1BP1, TBC1D10A, TBC1D14, TBC1D20, TBC1D21, TBC1D23, TBC1D4,
TBC1D5, TBC1D7, TBCE, TBXAS1, TCAF2, TCEAL1, TCEAL3, TCEAL4, TCF19, TCF23, TCP11, TCP11L1, TDRD1, TDRD5, TENT2, TENT4B, TENT5D, TERF2, TES, TEX12, TEX264, TFAP2B, TFAP2D, TFDP2, TFEB,
TGFB2, TGFBR2, TGIF2, THBS3, THNSL1, THOC1, THOC2, THOC7, TIGAR, TIMP4, TINAGL1, TINF2, TIPIN, TIPRL, TIRAP, TJAP1, TJP2, TLCD5, TLK2, TLR1, TLX1, TLX1NB, TMC5, TMCO5A, TMEM106C,
TMEM129, TMEM135, TMEM165, TMEM167A, TMEM169, TMEM171, TMEM186, TMEM200A, TMEM216, TMEM231, TMEM268, TMEM31, TMEM41A, TMEM45A, TMEM59L, TMEM72, TMEM9, TMEM91, TMEM98, TMF1, TMPRSS11B, TNFRSF14, TNFRSF21, TNIK, TNNC2,
TNPO3, TOMM34, TOMM40L, TOMM5, TOPAZ1, TOR1AIP2, TP53BP1, TPD52L1, TPK1, TPO, TRABD2A, TRAF1, TRAK1, TRAK2, TRAM1L1, TRAPPC11, TRAPPC3, TRAPPC3L, TRAT1, TREML2, TRIM16L, TRIM31, TRIM32, TRIM34, TRIM36,
TRIM39-RPP21, TRIM46, TRIM49D2, TRIM55, TRIM58, TRIM9, TRIP12, TRMT10A, TROAP, TRPC5, TRPM6, TRPV5, TRPV6, TSC22D1, TSEN15, TSFM, TSHZ2, TSPAN11, TSPAN12, TSPAN6, TSPAN8, TSPO, TSPOAP1, TSPYL4, TTC12,
TTC17, TTC21B, TTC23, TTC3, TTC9, TTLL11, TTLL2, TTLL7, TTPA, TUBB2B, TUBE1, TUBGCP4, TUT4, TWIST2, TXNDC8, TXNL1, TXNL4B, TXNRD1, TYK2, U2AF1L4, UBAP2L, UBASH3B, UBE2D3, UBE2E1, UBE2G2,
UBE2L6, UBE2W, UBE3B, UBR5, UBTF, UCMA, UCN, UGT1A1, UGT1A6, UGT1A9, UGT2B4, UGT3A1, UMOD, UNC119B, UNC80, UPB1, UPF3B, UQCRFS1, URGCP-MRPS24, USP21, USP51, USP54, USP6NL, UTS2, UXT,
VAMP3, VASH2, VASP, VAT1L, VAV1, VCPKMT, VCX, VDAC2, VEGFA, VEPH1, VIP, VIPAS39, VIT, VN1R10P, VPS26A, VPS51, VSTM2A, VWA3A, VWA5A, VWC2L, WASHC3, WDR1, WDR12, WDR3, WDR49,
WDR59, WIF1, WRAP53, WWP2, XCL2, XCR1, XIAP, XKR5, XPC, XPO1, XRRA1, XTBD1, XXYLT1, YARS1, YTHDC1, YWHAE, YY1, ZBED8L, ZBTB14, ZBTB18, ZBTB3, ZBTB8A, ZC3H4, ZCCHC4, ZCWPW2,
ZDHHC3, ZDHHC4, ZDHHC6, ZFAND2B, ZFP64, ZFYVE1, ZFYVE26, ZIC1, ZIC4, ZIC5, ZIM2, ZMAT4, ZNF10, ZNF133, ZNF185, ZNF197, ZNF207, ZNF214, ZNF217, ZNF235, ZNF311, ZNF385D, ZNF395, ZNF410, ZNF420,
ZNF493, ZNF507, ZNF510, ZNF532, ZNF536, ZNF559, ZNF559-ZNF177, ZNF565, ZNF577, ZNF586, ZNF594, ZNF595, ZNF596, ZNF600, ZNF610, ZNF641, ZNF649, ZNF654, ZNF669, ZNF689, ZNF708, ZNF718, ZNF737, ZNF799, ZNF91,
ZP3, ZPLD1, ZSCAN18, ZSCAN5A
